Organism: Saccharomyces cerevisiae S288C
Source: Saccharomyces Genome Database phenotype annotations

Genes whose perturbation gives this phenotype (1):
- CAT2 (carnitine O-acetyltransferase CAT2): overexpression, classical genetics PMID:17156120

Phenotype: chemical compound accumulation: decreased (isoamyl acetate)
Parent terms: is a chemical compound accumulation: decreased
